Organism: Homo sapiens
Source: DisGeNET, all sources
Class: Disease or Syndrome

Score 0.1 to 0.3 (7):
ESR1, ESR2, IGF1, DMD, TNFRSF11B, VDR, BEST1

Score below 0.1, mostly text-mined (101):
COL1A1, PTH, APOE, MTHFR, BMP7, CYP19A1, LRP5, SPTBN1, SOST, WNT16, ACHE, ALB, BDNF, BTF3P11, COL1A2, DPP4, MECOM, MSTN, GH1, MT-CO2, PLS3, PTGS2, SP1, TGFB1, TNFRSF1B,
TNFSF11, KAT8, PTRH1, MTCO2P12, ADRA1D, JAG1, ANXA2, AR, ALDH7A1, BGLAP, BMP2, CALCR, FLVCR2, CD6, CD38, CDX2, COL9A3, COMT, CRP, CST3, CTSZ, ELF3, EPO, FABP3, FGFR1,
FLT3, IGFALS, IL1B, IL1RN, IL6, IL17A, ITGAV, LCN2, LCT, LEPR, LRP4, SMAD2, SMAD4, MDK, NR3C2, NOS3, DDR2, PON1, PTCH1, RARRES2, REN, SHBG, SOD1, TGFB3, TIMP2,
TLR4, TSPAN6, TNF, UGT2B17, WNT10B, EOS, SEM1, FGF23, PDLIM4, TNFSF10, TNFRSF11A, CER1, RAPGEF5, DGCR2, ABI1, QRSL1, LGR4, TRPV4, P2RY12, RSPO3, RPS19BP1, MIR137, MIR140, MIR214, MIR23B,
MIR382

Disease: Osteoporotic Fractures
UMLS: C0521170
